adult antennal lobe projection neuron VC2 lPN
Drosophila melanogaster, FlyBase phenotype annotations (phenotypic class, or the anatomical structure affected)

Adult uniglomerular antennal lobe projection neuron from the ALl1 dorsal hemilineage with dendrites that mainly innervate antennal lobe glomerulus VC2 (Bates et al., 2020). The axons of these neurons innervate the lateral horn. There is around one of these per hemisphere, it fasciculates with the medial antennal lobe tract and it is cholinergic (Bates et al., 2020).

Identifier: FBbt:00007449
Synonyms: VC2 lPN; VC2_lPN
Parent terms: is a adult uniglomerular antennal lobe projection neuron lPN; is a Notch OFF hemilineage secondary neuron; is a adult olfactory projection neuron; is a adult antennal lobe projection neuron to lateral horn; is a adult cholinergic neuron; is a medial antennal lobe tract projection neuron

Genes whose perturbation gives this phenotype (2):
- caps (capricious): caps<C28fs> PMID:19915565
- chinmo (Chronologically inappropriate morphogenesis): chinmo<1> (somatic clone) PMID:23185131
